MP_ABNORMAL_GONADAL_FAT_PAD_MORPHOLOGY
Mus musculus, MSigDB 2026.2.Mm, Mammalian Phenotype Ontology

any structural anomaly of the encapsulated adipose tissue associated with the ovaries or testes

Exact source: MP:0005335

Members (79):
Il1r1, Samd4, Ccl2, Cspg4, Mbd5, Slc2a4, Sh3pxd2b, Asah1, Insig1, Fto, Atxn2, Lepr, Prcp, Bscl2, Cav1, Ppard, Aida, Adipor2, Ppara, Pnpla2, Pparg, Tnn, Gpr12, G0s2, Cyp19a1,
Akr1b7, Plvap, Gpam, Tlr2, Rbl1, Klf3, Pomc, Cyth3, Lpin2, Gpr45, Ehd2, Asap1, Sik3, Cebpb, Oma1, Mapk8, Bag3, Pde3b, Rmi1, Angptl3, Selenom, Arrdc3, Alkal2, Rbm38, Pnrc2,
Sprtn, a, Mpzl3, Lep, Pgf, Eif4ebp1, Gfra2, Mmp19, Fgf21, Esr1, Rxfp4, Wdr13, Npy1r, Cidec, Ncor1, Csf2, Pon3, C1qtnf1, Tmem18, Slc30a5, Phf2, Leprot, Gcgr, Cebpa, Mfap2,
Aqp7, Pyy, Ppargc1b, Chrm3
